PMC2637758__F5
Homo sapiens, Harmonizome dataset PFOCR Pathway Figure Associations 2024

Pathways and networks associated with HSPA9, PHB, and ABCB6 (Pathway Figure Optical Character Recognition, )

Study: PMC2637758
Link: https://pfocr.wikipathways.org/figures/PMC2637758__F5.html
Set type: pathway
Association: protein-pathway associations extracted from figures in published literature
Measurement: association by literature curation

Genes (12):
ENTPD2, HDAC1, TGFB1, SMARCA4, SMARCA2, IL6, KLK3, TP53, RB1, VDAC1, STAT3, E2F1
